MYL3 (Homo sapiens): relations recorded in MSigDB transcription factor motif sets

MYL3 has its expression controlled by ATP12A; CBFA2T2; CBFA2T3; CEBPA; ESRRA; IRF1; LEF1; MAFG; MAZ; MEF2A; NF1; NFE2L1; NR3C1; NR6A1; PAX4; REPIN1; RORA; RREB1; SF1; SOX5; SOX9; STAT4; TCF3; TCF4; TP53.
MYL3 has its expression controlled by ZBTB18; ZEB1.